Compound: WAY-278873
Species: Homo sapiens
Database: Probes & Drugs

Targets (17):
- FFP: biochemical pActivity 4.05
- KDM4E (lysine demethylase 4E): biochemical pActivity 4.6
- TP53 (tumor protein p53): biochemical pActivity 4.93
- TDP1 (tyrosyl-DNA phosphodiesterase 1): biochemical pActivity 4.5
- CYP2C19 (cytochrome P450 family 2 subfamily C member 19): biochemical pActivity 5.1
- NPC1 (NPC intracellular cholesterol transporter 1): biochemical pActivity 5.75
- ALDH1A1 (aldehyde dehydrogenase 1 family member A1): biochemical pActivity 4.6
- PHKA2 (phosphorylase kinase regulatory subunit alpha 2): biochemical pActivity 4.6
- CYP2D6 (cytochrome P450 family 2 subfamily D member 6 (gene/pseudogene)): biochemical pActivity 5.05
- GAA (alpha glucosidase): biochemical pActivity 4.45
- RAB9A (RAB9A, member RAS oncogene family): biochemical pActivity 5.75
- CYP1A2 (cytochrome P450 family 1 subfamily A member 2): biochemical pActivity 5.1
- RORC (RAR related orphan receptor C): biochemical pActivity 5.0
- CYP3A4 (cytochrome P450 family 3 subfamily A member 4): biochemical pActivity 4.75
- SMN1 (survival of motor neuron 1, telomeric): biochemical pActivity 4.95
- HPGD (15-hydroxyprostaglandin dehydrogenase): biochemical pActivity 4.55
- GLA (galactosidase alpha): biochemical pActivity 4.4
